Pterygium
Homo sapiens, miEAA, HMDD precursor

microRNAs (20):
- hsa-mir-122
- hsa-mir-1246
- hsa-mir-141
- hsa-mir-143
- hsa-mir-18a
- hsa-mir-1972-1
- hsa-mir-1973
- hsa-mir-200a
- hsa-mir-200b
- hsa-mir-210
- hsa-mir-211
- hsa-mir-31
- hsa-mir-3175
- hsa-mir-375
- hsa-mir-451a
- hsa-mir-486-1
- hsa-mir-663b
- hsa-mir-665
- hsa-mir-675
- hsa-mir-934
